Organism: Mus musculus (genes given as human orthologs)
Source: Harmonizome dataset Allen Brain Atlas Adult Mouse Brain Tissue Gene Expression Profiles
Set type: tissue
Association: gene-tissue associations by differential expression of gene across tissues
Measurement: gene expression by in situ hybridization

High expression (895):
VGLL1, PLEKHS1, HAS1, LYPD4, AASDH, BPHL, BRME1, SMC1A, KRT12, LARGE2, CHTF18, GTPBP8, WTAP, SIX2, PYGL, TATDN3, FMC1, EPHB2, LOC100132146, IL7R, DIP2A, WWOX, UACA, CASP6, DHRS13,
CC2D1B, RPAIN, TCF12, SHMT2, ARHGEF10, PCDHGB2, CIMAP2, SPATA4, MUTYH, N4BP3, POM121L2, PCYOX1L, CDK8, SPRY4, DOK3, TMEM102, PLAT, BTBD2, UGT8, ITGAX, MPP3, LRRC3C, OGG1, ADIPOR1, PJVK,
NFATC2, MARK1, ESRRG, GLI2, LRFN4, YTHDF3, RIIAD1, TBC1D12, FOXF1, MRPL34, ZCCHC2, PTRH1, SMCO2, TMEM253, SS18L2, LRRC26, CHRNG, ST8SIA1, KIF22, TALDO1, NDE1, MON1A, ESRRB, ACSL4, NAP1L4,
NR1H2, FUT9, SIRT2, MTO1, NUP54, PLIN3, FGF18, NUP214, FCGBP, DNM1, DTNB, HAS3, PROP1, ITGB4, CHPF, THBS1, CEP295, LYSMD1, SLC5A2, SH3BGRL, SMAD7, TIMM44, SYNGR2, NDRG1, FMO3,
VWCE, HSPBAP1, WDR44, STK24, ARHGEF39, AKTIP, ING3, PARD6A, TTC39B, TIMM8A, ZUP1, RIOX1, SELENOP, EIF4E2, EPM2A, LZTS2, ARHGAP23, SH3BGRL2, ELOVL1, ZNF526, HCFC1R1, CDV3, CYSRT1, ZIK1, IRGQ,
AGTR2, UBL3, MAP7, BRI3, IFT140, PHEX, IKBIP, SCN8A, PIDD1, MPC1, PABPC1L, LMTK1, LPCAT2, SHISAL2B, MRPL22, YOD1, PLEKHH1, ITGA9, SLC9D1, WDR59, ZNF592, RALB, FBXO24, SLC16A1, B2M,
NAXE, SLC30A5, CFAP107, CPEB3, PLEKHM2, MYO6, SCRN2, PTPRCAP, EXOC2, HIRA, GZMH, KLF14, LRAT, TRMT13, SLC37A4, FASTKD2, GANC, THEM5, PLEKHO1, F5, CDR2L, QTGAL, CCDC169-SOHLH2, POFUT2, SPATC1,
FNDC5, ZFP36L2, RASSF4, KCNJ1, PRDX5, RAD23A, ELOVL7, SIGLEC8, FAABTP, MOBP, GSN, EGFLAM, PTH, RCBTB1, INSR, PSTPIP2, CCDC34, GDPD1, MRS2, PDCD2L, CNTN2, KMT5A, PRIMPOL, EXOC3L1, MYRF,
KLF8, ZFP30, MAPKAPK2, SPRR3, PRDX1, MSANTD3, ACSM3, NDUFA3, SALL4, FGFR2, S100A14, GCDH, ARB2A, CUL4A, UBE2U, DCUN1D1, LOC390937, KIFC3, DIPK1C, LRRC1, RNF223, PBX1, RUVBL2, MOCOS, GPR107,
FAF2, CA2, KLK6, CLIC3, SYCP2, MUC5B, SPATA32, SAXO5, DOCK9, CUL4B, TMEM260, OLFM4, CNOT11, MED28, CKB, SFTPC, EPPK1, TAF1C, DCAF15, ZNF174, RGS13, GLUL, HTRA2, MOB1B, PCYT1A,
TRIM72, UNC5B, NSL1, MYO1D, DRC2, NCAPD2, CRYAB, ERICH1, TDP2, AHCYL2, NDUFAF5, ARHGEF12, KLHL38, ABCA2, COXFA4L2, TSSK1B, FITM2, DDX28, DYTN, S100A16, ENPP6, COG6, TPCN1, CYREN, TRIM47,
RBM3, MAPKBP1, SACM1L, SHB, MYCT1, SOX10, C8orf82, KIF2B, CHST2, EFCAB14, LRRC71, TMEM184C, RAB5A, FBXO5, LRIF1, CCDC126, SUPV3L1, HPD, PLCL1, KIF5A, KLF3, ZSCAN10, QKI, WWTR1, CABP7,
TMEM81, BICD2, UFSP2, PPIG, ZMYND10, HMBOX1, KCNJ11, ZNF449, ALG14, DARS1, CENATAC, MRE11, PIGB, CFAP70, ANKFN1, WSCD1, PRICKLE3, ATP6V1G3, TMEM151B, PIP4K2A, NDUFA1, NOD1, TBC1D9, SLC35E1, RLIM,
SPAG9, NUAK2, SOX13, CDKN3, DYDC1, BTG1, CMC1, SMIM7, SLC29A4, EOGT, S100A1, XKR6, RADX, AOC2, ABCG1, OCEL1, HADHB, NSD2, VWC2, PDCD11, DDX21, MED20, SLC10A1, FAM78A, MIGA1,
TMEM174, TPH1, DBX1, RNF19A, ACYP2, CCR7, CPD, HDHD3, DIAPH1, TTC1, RPF1, QRSL1, METAP1, ZNF787, MSH4, PTGDS, S1PR2, PPP3CC, CETN2, MOG, RERE, GOLIM4, STPG3, SEC14L4, FBXO40,
PCOLCE2, ARL6IP6, TTYH2, GLTP, DEXI, NDUFAF7, RFT1, C3orf62, RMP64, WDR81, UBTD1, S100A13, DCT, HCCS, DAB2, SLC25A27, NOG, NFYC, PDE12, TIMM21, LOC101928220, THRAP3, BOLA3, CCDC42, CLDN11,
RPGRIP1L, IGF2R, ATP23, INPP5B, DIPK1B, APOO, VAMP8, OSM, CLCA4, RRM2, TMEM169, SFR1, SERPINA9, MRPL10, CABLES2, ARL4C, FABP2, S100A9, PLEKHA8, GPSM1, TNKS, STK31, RBP1, ELMOD2, C1QTNF12,
PFKFB3, TRABD, ADAMTS4, FNBP1, PLA2G4D, LAMTOR3, LTAP1, TSEN54, PVALB, CACTIN, TSPAN12, MVB12B, HMGCLL1, OMD, HOXB13, ICE2, DBI, MMP13, OR52B4, VWA8, RECQL, SLC45A3, RABEP1, SHKBP1, EPHA2,
SLC36A1, EDA2R, SENP5, EMX2, FGD1, ADIPOR2, SLC4A2, PMP22, ZNF367, WDR38, CDX4, SH3TC2, ESRP2, ACAD11, SAXO6, ARHGEF19, BATF2, RSL1D1, PRRG2, RP1, ALS2, PGM5, PTPRA, DDO, PRMT3,
ZDHHC3, SLC2A1, CYGB, GJB1, PSMD4, MBP, TMEM80, NIPBL, AGTRAP, NUBP1, MAG, NUDT12, SLC29A2, ACTA1, OTUD6B, ACR, CNOT2, C5orf63, ATP1A4, VGLL4, TBC1D31, INSC, DOK1, DACH2, C16orf90,
KLK10, LTB, HIGD1B, SMAD6, COQ10A, CCDC66, PACS2, TMEM185A, FES, RAB21, LAMP1, MMP2, TBKBP1, ERC1, ELOVL5, BCHE, PLAA, CD70, BICDL1, LPXN, ITGB1BP2, CTBS, CEP43, DYNLT1, CPA2,
RNF34, RRP15, SUCNR1, EMB, POLR1F, LARP4, PREP, C16orf54, GIP, TPST2, ALG1, RRAGB, KCNG4, PC, TRAF1, PACSIN2, RO60, ACSM4, KCNK6, DCAF10, ECI2, PRKAA1, FBXO7, STARD9, SIX6,
MAPK8IP1, SPDYA, TIMM29, OR3A3, GMNN, CAPZA1, POF1B, SELENOI, CTNNBIP1, ADSS1, ZNF146, CLDN14, SLC27A1, ABCA5, TXNDC16, OSTF1, PRR5L, ACOT13, POLG2, UQCR10, SKIC3, PRDM16, TXLNG, FCHSD2, OSTN,
PTRHD1, CBLL1, PLP1, PI16, ERAL1, MVB12A, SORBS3, IFNGR1, MFAP3L, ERCC5, GPR65, PSAT1, KCNJ9, MMEL1, GSKIP, ARHGAP15, KCNJ10, TICRR, SPRY3, CMTM5, CROT, FAT1, DPF3, CERK, COL18A1,
CD81, PROSER1, SLC2A2, C16orf78, CPNE1, SLC5A3, MAX, P2RY13, C6orf47, RWDD4, CAT, DTWD2, MARF1, METTL16, THNSL1, KATNIP, FHAD1, NSRP1, FAM221A, BAP1, SLC4A5, RBPJ, CASP14, MGST2, TMEM243,
ZNF775, POLH, SCO1, CA14, MAP3K4, RWDD1, LIN28A, TREX2, ZMIZ1, WASF3, TMBIM1, CLEC14A, ACADSB, SOSTDC1, FRMD4B, MECR, ASB10, PANX2, ENPP2, PUS7L, COX6A1, FGF17, TSLIG3A, NEUROG3, RUSC1,
ADGRA3, INIP, DQX1, CHCHD7, ABHD3, PORCN, LILRB3, AP5S1, ZFP62, CFAP69, RRN3, DNER, CERS1, AK1, SACK1D, MAP1A, ETV1, ZNF780B, LIPT2, CPEB2, DDX49, TFEB, PEX5L, CCDC120, ZNF219,
TRNP1, LPP, UBE2L6, GPR183, MSRB3, TTC33, UBN2, ZBBX, SELENBP1, CYP2U1, HIBCH, CAPN2, DDX51, ZNF142, NECTIN4, C1orf50, HAT1, HECTD1, UBL4B, TOR3A, TRMT2B, IL40, SPATA21, CASR, INPP5E,
NELFB, VSIG10L, EPN3, BMP8A, NOXRED1, DELE1, FSD1, IRAG2, NRSN1, DGAT1, B9D1, KANK4, BLZF1, MAP1LC3B, SDCBP, PGAP6, SEC31B, MRPS10, KRABD3, GIT2, ZNF707, SCP2D1, USP6NL, VIRMA, OSBPL7,
AOPEP, PDPN, S100B, OGDHL, TPD52L3, MARCHF11, PITRM1, MICALL1, SLC25A13, YIF1A, TRIM14, CDH15, PCSK6, C5orf15, PPA1, BCAS1, OR7A17, AMPD1, GPR45, ANKRD34B, TTC9C, TMPRSS5, PHF21A, SLC25A42, LMTK3,
RASSF6, UROS, CYP27A1, OPA3, TCEANC2, SLC34A3, PDGFB, MT-ND3, CNTN6, KCNIP4, GLB1L, EFCC1, IRF6, NKAPL, MPC2, ARHGAP5, RAD52, NDUFB5, MMP24, INSIG2, SAT1, COL4A4, GRSF1, ZNF354B, ZWILCH,
MOB2, CNTFR, GPX4, SLC22A23, PDE6H, AHCYL1, SCRN3, ATF1, MTHFD1, LRP8, C1R, ALDH2, YEATS2, UFM1, PANK4, SERPINB9, SLC20A2, FGF1, CYP2R1, ITPR2, MMP1, MAP1LC3A, EIF4G2, ITSN2, TRAPPC2,
LCMT2, TENT4A, ADPRM, SAFB2, NDUFB7, TMEM237, UBR1, RAB32, TSPAN31, CDIN1, AKR1E2, IP6K3, TRIM45, TRIM23, EDEM2, MPHOSPH10, FA2H, CYP4F2, CDC42BPA, C2orf69, MRPS18A, RPRD2, TAMM41, DAP, BABAM1,
ITGA2, G2E3, TTLL5, SIAE, TRIM71, FAM228A, TIMP4, INHBB, USP43, ARFIP1, SCML4, SLC6A2, SLC60A2, TGIF2, GAPT, NPC1, ODR4, SI, SLC25A46, ACADM, KCNC1, RHOT1, NDUFB6, TSNAXIP1, WDR7,
MUS81, MAN2A1, TSC22D3, NUMB, ATL2, PDHA1, ENTPD2, TRAPPC11, LRRFIP1, EFS, LATS1, MPLKIP, CCDC87, LYPLA2, FLT4, ABRAXAS2, IQGAP3, PCP2, ZC3H12A, DYNLT3, NDUFB2, ANKS1A, GAS6, F13A1, CHD7,
KL, CCDC184, DACH1, CDNF, PITX1, TFIP11, THSD7A, OPTN, ZP3, IL15RA, ZFAT, SPP1, BSG, PRKAG1, CLIC1, RALGPS1, IL12B, PYGO1, NIF3L1, ZFP91

Low expression (689):
EDDM3B, PRG2, TMEM248, PYGM, SLTM, CDC14B, CPNE5, F2RL2, LHFPL2, RASSF7, COL22A1, CRH, SEC63, NME3, PARD6B, PRDM9, C1D, ZNF786, LSM6, ARF3, CD86, SURF6, ZMYM3, SLX9, CLYBL,
NOC2L, EIF4ENIF1, VPS11, ATF7, GTF3C5, EPCAM, ASIC3, CRNKL1, TGFB1, ITGA11, SMPD4, HSF2, PSME1, IFT56, ULBP1, CD300LB, PKP4, MIOS, GABRB1, FBXL16, PPP2CA, LMO1, TGFB1I1, SSR3, NADSYN1,
ZFP42, ASXL3, WDR74, HOXA4, CCDC117, NFATC2IP, GTF2H1, LRRC45, PQBP1, IFI35, NPY1R, RORB, GRHL1, ILF2, MTERF4, CDC42EP2, ARHGEF25, RNASE13, LCN2, SHMT1, CD300LD, VKORC1, FERMT1, PTH2R, COL25A1,
MRNIP, RTCB, FCER2, BAZ1B, TRIB3, ARL4A, FAH, CNGA1, HTR1A, NUDT16, GNPAT, PRKAR2B, TLR9, DOC2A, AIMP2, VPS28, UTP15, RNF183, SERPINB12, PCDH18, TNPO3, TRMT6, LLGL2, NUMBL, ING5,
GSTO2, MIMS2, CIAO3, ARHGEF16, KRT23, FAM53A, SENP3, ARHGAP19, CMIP, ARPP21, CTDSPL2, HNRNPD, HSPA1L, ASPN, ENOX1, BDNF, CHRM4, BMP2, MANSC4, CD163, ADAM10, TBCE, SLC47A1, ZNF623, ERP29,
DDIAS, FANCL, AHSG, MED7, ARR3, AGBL3, FBXL19, EPS8L2, HNMT, FOXD1, CIMAP1A, ASIC2, KCNA5, RAD54L, MEIS3, LYPD1, BTG4, ADAM29, RXFP3, ACKR2, ESPL1, ANXA13, EXOSC7, ZFP3, RASSF1,
NLRX1, CASD1, SLC8A1, ERC2, TRPV1, RYBP, TRPM6, ZFP64, MTHFR, PDE4B, ADGRL3, CD38, ARPC1B, ARF6, CFAP418, TMEM240, IFITM3, RMND1, BNIP2, TRAPPC5, CINP, TAAR6, NEMP1, SENP7, PALM3,
CCN5, OSBPL3, LCTL, BSPRY, TNFSF13, MRPL27, AP3B1, FJX1, PGM2, AADAT, RER1, ATP11B, PDIA3, CLEC1B, CNNM3, ACAD10, USP12, S100A10, PPM1M, GABRA5, MUC15, CASP7, ST14, RLBP1, ANGPT2,
AURKA, PLEK2, PDE3B, MEI4, LRATD1, IL34, ZFYVE1, SCN3B, UCMA, DHCR7, VIP, BCCIP, NECTIN2, KCNT2, P2RY12, PRR14, CD19, DPF1, RHBDF1, FOS, GBP7, PRND, CRYL1, CHRM5, GAS2L3,
PLAC1, TWF2, SLC26A2, TRPC4, SLC49A4, TSPAN10, CATSPERZ, YEATS4, FBXL6, SINHCAF, USP19, ADA, COMMD10, KCNB1, FBLIM1, P3H3, MGAT5B, PCDHA11, MTIF2, GAS2L1, PTX3, CHMP4C, TMEM89, IGSF1, PSMD3,
HOXA3, CALHM5, DLX6, NCK2, ZSCAN12, SGIP1, GABRB3, POMK, PTPRT, CCN3, DSC2, SUSD5, KCNG3, CNTN4, SLCO2B1, CADM1, ALDOB, GRIK1, PDLIM7, PSAPL1, B3GALT2, GPA33, PARVG, KLK5, CAV3,
CYB5B, SH3RF3, AURKC, NXPE4, NLGN2, BCL2L2, SMTN, DCAF7, MTMR6, PRRC2B, SVBP, MYD88, ARPC1A, CCDC15, CCSER1, NARS2, HPX, STK32C, ASTN1, KDM4B, SHISA9, AHRR, DLGAP4, GNG2, TTC14,
MUSK, IL20RB, LOXL2, ETS2, EXD2, ARFIP2, USP21, SETD2, GPR26, DPP10, CPLANE1, ANKMY2, CYP21A2, MYOZ1, EBF1, HPCA, MAP2K2, LEF1, SAP18, NOP56, SLC4A11, EFNA2, SNAI2, SMPD3, NLRP5,
AP3M2, HRAS, EVC, ZNRF1, RUNX3, LYSET, CBX5, TMEM9, MMP16, RBL1, TNRC6B, LRRC42, HOOK1, TMEM185B, SOCS2, KLK9, GAST, PCDHA9, MRPS23, CWC15, ARAF, CD80, PTRH2, CYP1A1, KCTD4,
TNFAIP2, NAA16, SMURF1, NUCB2, PELI3, SBF2, RPS19, GNB2, AHCY, CRACDL, PPRC1, KIAA1328, ARMC12, DUT, SDS, ABI1, GBP5, DISP3, MIXL1, HTR2A, ARX, BNC1, ADGRB3, MFSD11, PDE1A,
CCDC83, PCDHGA12, ULK3, PCDHA10, PRF1, SFXN2, TRAK2, GRM7, TXNDC11, TLR1, MARCHF6, LANCL2, ARMC8, NPAS1, CHRM1, KAT7, CST11, USB1, CNTN1, CYRIA, BTBD3, USP11, ADAMTS9, CDH13, VSIR,
KIF15, ZNF334, ADD1, SAA2-SAA4, CAMK2A, CMAS, CACNA1E, GTF3A, KLK12, CCER1, IL13RA1, CNGA4, EXOSC2, XPO1, PLSCR1, TRPS1, OIP5, PCGF6, TNFRSF19, RNPC3, MARCHF3, COMMD3-BMI1, LYPD6, MMP17, PTPRN,
GPS2, MAB21L2, FHL5, MGAT1, ZDHHC5, RFC3, GTF3C2, RNFT2, NTRK1, SMC4, DDOST, PLEKHF1, AMELY, KLHL5, PELI1, TEX36, VPS54, RSU1, CCL24, STMN1, FMO1, MED1, SERPINA1, WASHC1, CSF3R,
DDX5, IRGC, ACCS, STUM, DMTF1, C11orf24, CRTC3, ARNT, SZRD1, ELF1, BPIFB3, AIPL1, DGKB, LIX1, RPL5, LRRC10, KRT7, ERP27, SLC25A14, ANKS4B, KMT5C, SART1, ARID3B, SSH3, DLC1,
ADARB2, PAOX, UTP4, IL2RB, ARHGAP4, LZTFL1, SPDEF, LRIT2, C1S, VIT, TARDBP, HAND1, QPCTL, ING2, PDE7B, IL10RB, GARNL3, GPR142, SCN2A, NT5C2, DRC4, MTX2, AFG3L2, MAP1S, SRPX2,
LNX1, CDK1, GPRIN1, NKAPD1, EIPR1, GRIA1, PRPF3, GPR62, SRSF2, GDF15, PICK1, CRTAC1, GRIN1, CIB2, NEDD9, ANAPC13, SLC35A1, NAA25, RCN3, MYOCD, REEP3, GNG12, LGALS12, NATD1, ITPA,
ASCL2, SSBP4, HPDL, IGSF8, SMIM3, RCC1L, LOC102288414, PEX12, CAPZA3, POU5F2, CA3, RAMP1, ERLIN1, ASB2, CHUK, EFCAB7, TMEM245, ADCY6, MTPN, TRIR, ZXDC, PNMA2, SEPTIN1, SBNO1, GOLGA2,
VWA5A, USP29, GRIK5, RETREG2, ABHD14B, SRMS, TMEM175, PPP1R1A, RASGRP2, SLC7A1, RHBDD1, GUCY2C, CDKN2B, CD3E, ARSB, UHRF1, EEF1B2, EXOC7, GRIN2B, PLK4, FCGR1A, SMNDC1, RUNX1, CRY2, FCER1G,
RHBDD2, GSX1, NLGN3, LHX2, SNCA, CNN2, PNLIPRP2, NFYB, CYP4F22, SLC44A3, OR8H1, TOMM6, PITPNM2, KCNK2, CMTR1, S100PBP, PCDHGA11, RAG1, GFRA2, CRABP1, YIPF4, GP1BB, GABRA4, PEX11B, SMC5,
MICOS10, HNRNPF, TSPAN13, TMEM38B, PNMT, FGFBP1, METTL22, TMEM97, POT1, LGR6, SLC17A8, SPAG5, DEDD, ASPDH, RTN4RL1, NVL, CHMP1A, CNOT7, SYNPR, YIPF5, GPI, KIFAP3, CHAC2, POU2F2, SNRNP70,
PLPP2, SLC24A1, CAV1, OR13A1, CPNE4, FBXO45, SLC14A2, RMDN2, SNX11, C19orf44, HGF, DNTT, SERINC1, MARCKSL1, TLR2, LRP6, CD3D, ASB15, RNPS1, STX1A, CDK5RAP3, CD320, RNF167, RMND5B, TLX1,
GPR85, FRAT1, PXMP4, BRINP3, MSR1, SLCO6A1, MAP4K1, FBXO10, CYP3A5, LCN10, CBLN2, ALPG, SLC26A5, EIF3M, TMEM161B, NEDD8, SYT13, SLC35F2, FAM161A, SART3, KCNJ6, PRPH2, TXNDC2, SAG, IFT70A,
CARM1, SLC25A35, LINS1, TSPYL1, HUS1, UNC13A, TMEM131L, NT5C, LRFN3, GK, COX15, MINAR2, AVPR1A, KCNE3

Gene list: lateral part of Med
